Organism: Homo sapiens
Source: Enrichr library Rummagene signatures
Set type: gene sets mined from supplementary tables of open-access papers
Resource: https://rummagene.com/

Labelled down (457):
BACH2 DSC3 COQ8A SLC24A4 SMARCA1 NDC80 EPHX2 RNF170 TMEM52B ALOX5 SMIM14 BIRC5 KIAA1191 CTSB CDKN2D CEACAM5 WNT5B PIMREG KIF18B IFFO1 RASEF MCL1 DLGAP5 KCNH3 RASSF2
TMOD2 SBNO1 FAM156B S100A4 TMC8 CCND2 SELENBP1 CPEB4 TLR1 PDGFRL PLAAT1 FLT4 PSG1 SLC2A10 FAM25G EMP1 EMX1 CHRD MYBL1 IL10RA ARFGEF3 MX2 SSBP2 CENPU CCNA2
TMEM25 RXRA MFAP3L EXOC3L4 G0S2 IL23A LEF1 METTL25 ADAM19 DSP ZNF334 CYP26B1 ACSS1 RASGRP3 TACC1 IL1RAP SMURF2 WLS PSG6 ANAPC5 PSG9 PLAT LRP4 SMAP1 FANCI
PCGF5 GDA SAE1 PTN SLC16A2 TNFRSF11A ALDH1A3 NFYA STEAP2 GRIK4 FABP5P3 MCM3 ABCA1 KIF20A RBM24 FGF13 ADAM8 GMPR TMEM74B NQO2 TNFRSF9 CDH11 CDKN3 FAM131B CCNB2
ATP6V1A APBB2 ATP8A2 UBR7 FAM169A SLC1A4 APOBEC3F BCL7A MXRA8 TK1 DAB2 COL13A1 ID4 NEDD4 ORC6 BUB1B HBE1 LAGE3 KREMEN1 PDGFRB ACTA2 CCDC25 RCAN2 CCDC68 ATP2C2
EEF1E1 KIF2C CEP68 NCAPG RNF182 TINAGL1 MEF2C ZNF146 FADS1 FRY SV2A HGH1 FAM110C GSAP GSDME MCM2 MOB4 ANKRD6 CD164 WFDC2 FAM234B AKR1C2 ST3GAL5 MAD2L1 KLF4
STRADB SPATA6 PIGL TMEM45A GRB14 TMCC2 DAPP1 GINS2 FGF5 FAM135A TNFRSF19 FAM25A CREB5 CFDP1 FABP5 CAPN6 SPACA9 APOBEC3H RAB8B CYFIP2 EXO1 THAP11 SQOR WASF3 SLC1A1
ZC2HC1A SCUBE3 SLC35D1 SOCS2 CROT SPINT2 NFASC CEACAM1 SNRPA ANKRD1 KCNT1 PNMA2 IGFBP7 EVI5 FAM156A KIF12 CFAP126 HOXD1 N4BP2L1 RAD51D SIRT4 ZNF697 RRAGD RHEBL1 KYNU
EP400 PTPRG HMGA1 ITPRIP EIF5A2 NELL2 RBM11 TMEM98 FRMD3 MAK ACP5 RFC5 APOBEC3G DNAJC12 PDLIM3 MYO6 BMP2 TIMELESS APOOL CENPQ HGSNAT PHLDA1 GLYR1 TTK FGD6
ZMAT1 TNC ABCG1 TRPC1 IGFBP3 CPNE3 LRRC47 AKR1C1 CEACAM6 HIRIP3 LAMB3 PNPO SATB2 PKNOX2 CMKLR2 SGCB NOVA2 PRKCA BDH1 GPR137C HMGN5 RNF128 TRIB1 ZNF354A NOTUM
PSMC3IP CHFR LIMS2 PPP4R4 TSC22D1 LANCL1 RBL2 RFC3 ADGRA2 STARD4 ZNF365 BLM TMPRSS2 PBK AKR1C3 OPN1SW CYLD BIN3 SAMHD1 SPAG5 IGSF3 TYMS INPP1 PLD3 LRRC15
ITGB6 LSM5 TMEM117 JAZF1 ITGB3 AKAP5 MCTP2 DPYSL2 VAMP4 PSG8 AXL ARHGAP8 ARMCX4 C1QTNF1 STRA6 HEG1 TTLL7 PSG3 FOXP1 CEACAM7 VPS37B POPDC1 HDGFL3 STAG3 PLCL2
CACNA1D OIP5 GSTM4 ADGRL2 RGS4 ACP7 SATB1 KCNN1 PYHIN1 TOP2A CEP112 WNT5A PKIA STK35 KCNG3 METTL13 CENPF CYP27A1 SEMA3A PSG4 ADGRG1 CHST1 SKAP2 STEAP1B SSPN
OTOG ADAMTS3 APOBEC3B ENPP5 UBE2L3 OAS1 WIPF1 THBS1 IL11 ARHGEF6 SPRY4 PRKD1 KIAA0040 CAAP1 LOXL4 SOX9 HAUS5 RSAD1 ARMCX1 NRP1 ITGA10 MNDA GRIP1 UBE2L5 PLEKHA5
DMRT2 RASGRF1 DUOX2 ZIC4 TRIM71 CDCA8 MAP9 PITPNC1 NADK PKP1 ILDR2 NOC2L MX1 FN1 TUB AKR1C4 APOBEC3D KIF15 CDC25A NEK2 TSR1 NBEA CFAP20DC USF2 PRIM1
MSI1 ATP8B2 TSPAN5 EDARADD SNRPD3 LARP4B CCNE2 GGH NUDCD3 ANK2 OAS3 MAD2L1BP ADGRG6 S100A2 HS3ST1 RMI1 IL22RA1 NGFR SORL1 LAPTM4A TMEM63C LOXL3 DTL ZDBF2 ELOVL4
HLA-DMB PSG7 LRRC8B STEAP1 UBA7 NUSAP1 KHDRBS3 ADAM33 PCLAF URI1 CDK1 ITGA2 WDHD1 TM6SF1 CYS1 RGL3 PEX1 RASSF4 PLEKHH2 ALDH6A1 PITRM1 ELK3 KAT6A PSD3 LAMP3
GATB PPP2R2A ARHGAP22 ARHGEF40 EPCAM KCNK1 FIBCD1 ZC3H6 PSTPIP2 LIG1 SCN1B SPTLC3 MED20 PLXNA2 ICA1 STX1A PRIMA1 FAM25C VGLL3 SCN3B PCSK6 FAAP24 CACYBP KCNN4 CEP290
TFAM SLCO2A1 LDB2 TRIM17 PROS1 CA2 SYBU

Set: PMC5392285-oncotarget-08-17771-s003.xlsx-venn Down regulated-Unnamed 2
Study: PMC5392285
